Signature: StemCell_Brendel05_21genes
Species: Homo sapiens
Database: GeneSigDB
Description: TABLE 2a. GENES THAT WERE FOUND TO BE UPREGULATED AND DOWNREGULATED IN MSC VERSUS SKIN FIBROBLASTS Upregulated genes
Tissue: Stem Cell
Study organism: Human
Platform: Custom cDNA Array
Source paper: PMID 16355723, table2a1

Genes (21):
DLX5, COL4A2, IGF2, PDLIM5, SCRG1, SFRP4, ELN, ID3, ADAM12, SIRPA, CDH6, PLOD2, SMAD7, IRX3, CDH2, EYA2, IGFBP5, ECM2, NTN4, ADGRL4, PBXIP1
